Gene set: regulation of translation (GO:0006417)
Species: Caenorhabditis elegans
Database: WormEnrichr library GO Biological Process AutoRIF
Set type: genes linked to the term through PubMed papers that mention both

Genes (51):
- efk-1 (Eukaryotic elongation factor 2 kinase)
- ins-1 (Insulin-like peptide INSL5)
- nhr-62 (NR LBD domain-containing protein;Nuclear hormone receptor family member nhr-62)
- egl-45 (Eukaryotic translation initiation factor 3 subunit A)
- gld-2 (Poly(A) RNA polymerase gld-2;polynucleotide adenylyltransferase)
- hsp-90 (Heat shock protein 90)
- rsks-1 (Ribosomal protein S6 kinase beta)
- glh-1 (ATP-dependent RNA helicase glh-1)
- ulp-1 (Sentrin-specific protease)
- daf-12 (Nuclear hormone receptor HR3;Nuclear hormone receptor family member daf-12)
- ssu-1 (Sulfotransferase ssu-1)
- lig-4 (DNA ligase IV)
- gld-1 (Female germline-specific tumor suppressor gld-1)
- fog-2 (F-box domain-containing protein)
- gly-14 (Alpha-1,3-mannosyl-glycoprotein 2-beta-N-acetylglucosaminyltransferase)
- ifg-1 (MIF4G domain-containing protein)
- mrp-1 (ABC-type glutathione-S-conjugate transporter)
- puf-8 (PUM-HD domain-containing protein)
- oma-2 (CCCH-type zinc finger protein oma-2)
- pmk-1 (Mitogen-activated protein kinase pmk-1)
- act-2 (Actin-2)
- cpb-1 (Cytoplasmic polyadenylation element-binding protein 1)
- idhg-1 (Isocitrate dehydrogenase)
- cdk-1 (Cyclin-dependent kinase 1)
- oma-1 (CCCH-type zinc finger protein oma-1)
- smo-1 (Small ubiquitin-related modifier)
- ins-11 (B-chain-like peptide)
- rpm-1 (E3 ubiquitin-protein ligase rpm-1)
- fog-1 (RRM domain-containing protein)
- meg-1 (Protein meg-1)
- hlh-30 (Helix-loop-helix protein 30)
- mxl-2 (Max-like protein homolog 2)
- lin-41 (Protein lin-41)
- alkb-8 (Fe2OG dioxygenase domain-containing protein)
- edc-3 (DFDF domain-containing protein)
- gly-13 (Putative alpha-1,3-mannosyl-glycoprotein 2-beta-N-acetylglucosaminyltransferase)
- gly-12 (Alpha-1,3-mannosyl-glycoprotein 2-beta-N-acetylglucosaminyltransferase)
- daf-15 (Raptor N-terminal CASPase-like domain-containing protein)
- nhr-8 (Nuclear hormone receptor family member nhr-8)
- ife-2 (Eukaryotic translation initiation factor 4E-2)
- daf-2 (Insulin-like receptor subunit beta;Protein kinase domain-containing protein;receptor protein-tyrosine kinase)
- tra-2 (Sex-determining transformer protein 2)
- pha-4 (Defective pharyngeal development protein 4)
- skn-1 (BZIP domain-containing protein;Protein skinhead-1)
- sta-2 (Signal transducer and activator of transcription b)
- daf-16 (Forkhead box protein O)
- atfs-1 (Stress activated transcription factor atfs-1)
- cpb-3 (Cytoplasmic polyadenylation element-binding protein 3)
- nhr-1 (Nuclear hormone receptor family member nhr-1;Nuclear receptor domain-containing protein)
- spn-4 (RRM domain-containing protein)
- gtbp-1 (Ras GTPase-activating protein-binding protein gtbp-1)
